# Malformations of Cortical Development, Group II

Organism: Homo sapiens
Source: DisGeNET, all sources
Class: Congenital Abnormality

Score 0.3 or more (2):
DYNC1H1, CDH2

Score 0.1 to 0.3 (91):
FLNA DCX TUBA1A SCN1A TUBB3 ATP1A2 CRX EP300 FGFR3 MTOR GUCY2D IMPDH1 KCNJ13 MT-CO1 MT-CO2 MT-CO3 MT-ND1 MT-ND4 MT-ND5 MT-ND6 MT-TF MT-TH MT-TL1 MT-TQ MT-TS1
MT-TS2 MT-TW NBN PCYT1A PDE6D PDGFB PDGFRB PEX1 PEX6 PEX10 PEX12 PEX13 PEX14 PEX19 PEX2 PEX5 RPE65 RPS6KA3 SLC20A2 TULP1 STX7 OFD1 PEX3 PEX11B XPR1
LARGE1 LRAT PEX16 EIF2AK3 IQCB1 IFT140 KIAA0753 WASHC5 PLK4 ZNF423 RPGRIP1L CRB1 AIPL1 TCTN3 TUBGCP4 CCDC22 TMEM216 TMEM138 PEX26 SPATA7 INPP5E RPGRIP1 MYORG CC2D2A NMNAT1
TMEM237 CPLANE1 TMEM231 CEP290 USP45 TUBGCP6 TMEM67 RDH12 LCA5 ASPM FAM149B1 RD3 KIF7 GDF6 EP300-AS1 SCN1A-AS1

Score below 0.1, mostly text-mined (87):
- PAFAH1B1 (platelet activating factor acetylhydrolase 1b regulatory subunit 1)
- ACTB (actin beta)
- CDC42 (cell division cycle 42)
- CDK5 (cyclin dependent kinase 5)
- DAB1 (DAB adaptor protein 1)
- DAG1 (dystroglycan 1)
- RELN (reelin)
- DCDC2 (doublecortin domain containing 2)
- PROKR2 (prokineticin receptor 2)
- ARX (aristaless related homeobox)
- ABL1 (ABL proto-oncogene 1, non-receptor tyrosine kinase)
- RHOA (ras homolog family member A)
- ATOH1 (atonal bHLH transcription factor 1)
- ATOX1 (antioxidant 1 copper chaperone)
- C5 (complement C5)
- C5AR1 (complement C5a receptor 1)
- CCR7 (C-C motif chemokine receptor 7)
- CPE (carboxypeptidase E)
- CTNND1 (catenin delta 1)
- DMD (dystrophin)
- EPHA4 (EPH receptor A4)
- FGF13 (fibroblast growth factor 13)
- FOXG1 (forkhead box G1)
- FMR1 (fragile X messenger ribonucleoprotein 1)
- LPAR4 (lysophosphatidic acid receptor 4)
- HTC2 (hypertrichosis 2 (generalized, congenital))
- ITGB1 (integrin subunit beta 1)
- LDHA (lactate dehydrogenase A)
- RAB8A (RAB8A, member RAS oncogene family)
- MYH9 (myosin heavy chain 9)
- NEUROD1 (neuronal differentiation 1)
- OCRL (OCRL inositol polyphosphate-5-phosphatase)
- PCM1 (pericentriolar material 1)
- PFKFB4 (6-phosphofructo-2-kinase/fructose-2,6-biphosphatase 4)
- PIK3C3 (phosphatidylinositol 3-kinase catalytic subunit type 3)
- PKD1 (polycystin 1, transient receptor potential channel interacting)
- MAP2K1 (mitogen-activated protein kinase kinase 1)
- MAP2K7 (mitogen-activated protein kinase kinase 7)
- PTPN4 (protein tyrosine phosphatase non-receptor type 4)
- RBM4 (RNA binding motif protein 4)
- RET (ret proto-oncogene)
- ROBO1 (roundabout guidance receptor 1)
- S100A6 (S100 calcium binding protein A6)
- SDC2 (syndecan 2)
- SOX2 (SRY-box transcription factor 2)
- SOX10 (SRY-box transcription factor 10)
- ZEB1 (zinc finger E-box binding homeobox 1)
- THBS1 (thrombospondin 1)
- IQGAP1 (IQ motif containing GTPase activating protein 1)
- CDYL (chromodomain Y like)
- TMEM94 (transmembrane protein 94)
- IP6K1 (inositol hexakisphosphate kinase 1)
- KIAA0319 (KIAA0319)
- ABI2 (abl interactor 2)
- TUBA1B (tubulin alpha 1b)
- YAP1 (Yes1 associated transcriptional regulator)
- ZBTB18 (zinc finger and BTB domain containing 18)
- IPO8 (importin 8)
- ARFGEF2 (ARF guanine nucleotide exchange factor 2)
- POMT1 (protein O-mannosyltransferase 1)
- MASP2 (MBL associated serine protease 2)
- MALT1 (MALT1 paracaspase)
- BICD2 (BICD cargo adaptor 2)
- HECTD1 (HECT domain E3 ubiquitin protein ligase 1)
- RTTN (rotatin)
- IGHV3OR16-7 (immunoglobulin heavy variable 3/OR16-7 (pseudogene))
- IGHV3-69-1 (immunoglobulin heavy variable 3-69-1 (pseudogene))
- FHOD1 (formin homology 2 domain containing 1)
- RAB23 (RAB23, member RAS oncogene family)
- TUBA8 (tubulin alpha 8)
- TBC1D8B (TBC1 domain family member 8B)
- PRMT6 (protein arginine methyltransferase 6)
- INTS8 (integrator complex subunit 8)
- CDC42SE1 (CDC42 small effector 1)
- PREX1 (phosphatidylinositol-3,4,5-trisphosphate dependent Rac exchange factor 1)
- PROK2 (prokineticin 2)
- SMOC1 (SPARC related modular calcium binding 1)
- LIN7B (lin-7 cell polarity scaffold B)
- KIAA0319L (KIAA0319 like)
- ZNF513 (zinc finger protein 513)
- FBXO41 (F-box protein 41)
- IPMK (inositol polyphosphate multikinase)
- EBF3 (EBF transcription factor 3)
- LAMA1 (laminin subunit alpha 1)
- MIR202 (microRNA 202)
- LOC102723407 (immunoglobulin heavy variable 4-38-2-like)
- LOC102724971 (putative V-set and immunoglobulin domain-containing-like protein IGHV4OR15-8)

UMLS: C1837249
